# retromer complex binding

Organism: Rattus norvegicus
Source: Gene Ontology annotations
Aspect: molecular function
Evidence codes: IBA biological aspect of ancestor; IEA electronic annotation; ISO sequence orthology; ISS sequence or structural similarity

Binding to a retromer complex.

Genes annotated directly (5):
- Igf2r (insulin-like growth factor 2 receptor): enables, IEA; ISO
- M6pr (mannose-6-phosphate receptor, cation dependent): enables, IBA; IEA; ISO
- Rcsd1 (RCSD domain containing 1): enables, IBA
- Snx3 (sorting nexin 3): enables, ISS; ISO
- Washc2c (WASH complex subunit 2C): enables, IBA; ISO

Genes annotated directly: enables, ISO (4):
- Rab7a (RAB7A, member RAS oncogene family)
- Slc11a2 (solute carrier family 11 member 2)
- Sort1 (sortilin 1)
- Tbc1d5 (TBC1 domain family, member 5)

Identifier: GO:1905394
Parent terms: is a protein-containing complex binding
